Organism: Mus musculus
Source: Enrichr library MGI Mammalian Phenotype Level 4 2024
Set type: genes associated with a phenotype
Resource: http://www.informatics.jax.org/

Genes (13):
Cldn5 Pdgfb Tnfrsf19 Hrh3 Mfsd2a Tnfrsf21 Ramp2 Abcb1b Vwf Agt Adgra2 Clcn2 Apoe

Set: Impaired Blood-Brain Barrier Function MP:0031384
